Disease: corneal ulcer
Species: Homo sapiens
Database: Rat Genome Database disease ontology annotations
Description: Loss of epithelial tissue from the surface of the cornea due to progressive erosion and necrosis of the tissue; usually caused by bacterial, fungal, or viral infection.
Identifier: DOID:8463
Synonyms: Ulcerative Keratitides; Ulcerative Keratitis
Parent terms: is a keratitis; is a Ulcer; is a Eye Infections
Evidence codes: EXP inferred from experiment; IEP expression pattern

Genes annotated directly (5):
- NGF (nerve growth factor): EXP from CTD PMID:24244623
- TNF (tumor necrosis factor): IEP PMID:12714388
- SERPINF1 (serpin family F member 1): EXP from CTD PMID:19553628
- IL6 (interleukin 6): IEP PMID:12714388
- MUC5AC (mucin 5AC, oligomeric mucus/gel-forming): IEP PMID:16251127
